Gene set: Acinic cell carcinoma
Species: Homo sapiens
Database: Enrichr library Rare Diseases AutoRIF Gene Lists
Set type: genes associated with a disease
Resource: https://amp.pharm.mssm.edu/geneshot/

Genes (108):
SOX9, ACCS, TP63, CEACAM5, MAML2, GATA3, AFP, GAL, MUC4, PTEN, EGFR, ALK, STAT3, SOX10, SRC, NFIB, ICAM1, HCCS, OAT, POMC, ERBB2, GAN, GPI, GFAP, GNAS,
TP53, MUC5AC, BCL10, SMAD4, RET, MUC6, NTRK3, PAX8, KRT7, NOTCH1, SPINK1, CDX2, TFE3, CD34, ADM, CD44, EML4, MDM2, NES, MUC2, CTNNB1, PIK3CA, RB1, KRAS, MTOR,
CDKN2A, BRCA1, TEF, MGMT, NODAL, CRTC1, MUC1, POLE, TMPRSS2, PTF1A, BAD, TSC1, MYB, MEN1, TTF1, APC, TNF, EGF, KRT5, RHO, SCT, AHR, ERG, KIT, MIB1,
VHL, GRP, TG, PCNA, CKAP4, PDX1, EPCAM, CCK, VIP, ANO1, BRAF, MYC, AMACR, KIF5B, ETV6, BRCA2, SRY, MKI67, ROS1, CDKN1A, BCR, HES1, CA2, PIP, CD99,
BAX, MIA, SPN, CYP1A1, CD68, CYP1A2, PTGS2, REG3A
